# ethopropazine

Organism: Homo sapiens
Source: DSigDB
Evidence: approved drug, PubChem bioassay activity

Targets (3):
- CBX1 (chromobox 1): Potency 0.0299 uM
- ACHE (acetylcholinesterase (Yt blood group)): IC50 0.26 uM; IC50 0.3 uM
- GLS (glutaminase): Potency 11.2202 uM
